Cell type: Lymphocyte cells, Intestine
Species: Mus musculus
Database: singleCellBase
Papers: Single-cell transcriptomes of the regenerating intestine reveal a revival stem cell
Tissue: Intestine

Markers, PMID 31019301 (2):
Cd3e, Cd3g
